Organism: Rattus norvegicus
Source: Gene Ontology annotations
Aspect: molecular function
Further genes annotated only to more specific terms: 720
Evidence codes: IBA biological aspect of ancestor; IDA direct assay; IEA electronic annotation; IMP mutant phenotype; IPI physical interaction; ISO sequence orthology; ISS sequence or structural similarity

Genes annotated directly (24):
- Ascl5 (achaete-scute family bHLH transcription factor 5): enables, IBA; IEA
- Atf6 (activating transcription factor 6): enables, ISS; ISO
- Atxn3 (ataxin 3): enables, IDA PMID:17079677
- Egr1 (early growth response 1): enables, IMP (has input Mmp14) PMID:14979875; IDA PMID:21257751; ISO
- Egr4 (early growth response 4): enables, IDA PMID:2072895
- Mef2a (myocyte enhancer factor 2a): enables, IEA; ISS; ISO
- Mef2c (myocyte enhancer factor 2C): enables, IEA; ISS; ISO
- Myt1l (myelin transcription factor 1-like): enables, IMP (has input Rarb) PMID:8631881; IEA
- Ncoa1 (nuclear receptor coactivator 1): enables, IDA PMID:15166231
- Ncoa3 (nuclear receptor coactivator 3): enables, IDA PMID:15166231
- Ncor1 (nuclear receptor co-repressor 1): enables, IDA PMID:17079677
- Nkx2-1 (NK2 homeobox 1): enables, IDA PMID:1976511; IEA; ISO
- Nme1 (NME/NM23 nucleoside diphosphate kinase 1): enables, IDA PMID:12010125
- Nr3c1 (nuclear receptor subfamily 3, group C, member 1): enables, IDA PMID:21664419; ISO
- Pbx1 (PBX homeobox 1): contributes to, IEA; ISO | enables, IEA; ISO
- Ptf1a (pancreas associated transcription factor 1a): enables, IBA; IEA
- Purb (purine rich element binding protein B): enables, IEA; IBA; ISO
- Smad3 (SMAD family member 3): enables, IDA PMID:22073128; IEA; ISO
- Sp1 (Sp1 transcription factor): enables, IMP (has input Mmp14) PMID:14979875; IEA; ISO
- St18 (ST18 C2H2C-type zinc finger transcription factor): enables, IDA PMID:9478997; IEA
- Tfdp1 (transcription factor Dp-1): contributes to, IBA; ISO
- Twist2 (twist family bHLH transcription factor 2): enables, IEA; IBA
- Zbtb10 (zinc finger and BTB domain containing 10): enables, IDA (has input NCBI_Gene:2520) PMID:10075714; IBA
- Zhx3 (zinc fingers and homeoboxes 3): enables, IDA (has input Ctsl) PMID:17056598

Genes annotated directly: enables, IBA (88):
2610008E11Rikl, Alx3, Arx, Ascl1, Atf4, Barhl1, Barhl2, Barx1, Bhlha9, Cdx2, Cdx4, Cic, Ctcfl1, Drgx, Dux4, ENSRNOG00000065526, Figla, Gbx1, Hand1, Hif3a, Hmx2, Hoxc9, Isx, Lhx1, Lhx2,
Lhx4, Lhx5, Lhx6, Lhx8, Lhx9, LOC120095871, LOC134480797, Msx3, Npas1, Osr1, Peg3, Rb1, Rbl1, Rbl2, Rhoxf13, Rhoxl, Sim1, Sim2, Tcf15, Tcf21, Tfap2e, Twist1, Zbed3, Zbtb46, Zfp101,
Zfp133, Zfp169, Zfp275, Zfp322a, Zfp35, Zfp37, Zfp384, Zfp398, Zfp41, Zfp418l1, Zfp431l10, Zfp566, Zfp59, Zfp617, Zfp641, Zfp663, Zfp696, Zfp709l2, Zfp712, Zfp715-ps1, Zfp717, Zfp763, Zfp777, Zfp799, Zfp81,
Zfp819, Zfp866, Zfp9, Zfp90, Zfp945l1, Zfp948, Zfp950l12, Zfp950l5, Zfp952, Zfp955a, Zfp955b, Zfp964, Znf624l

Genes annotated directly: enables, ISO (93):
- Rora (RAR-related orphan receptor A)
- Foxc1 (forkhead box C1)
- Atf2 (activating transcription factor 2)
- Deaf1 (DEAF1 transcription factor)
- Irf1 (interferon regulatory factor 1)
- Hoxd3 (homeo box D3)
- Zbed4 (zinc finger, BED-type containing 4)
- Nr4a2 (nuclear receptor subfamily 4, group A, member 2)
- Foxd3 (forkhead box D3)
- Klf9 (KLF transcription factor 9)
- Pparg (peroxisome proliferator-activated receptor gamma)
- Nfix (nuclear factor I X)
- Macroh2a2 (macroH2A.2 histone)
- Msx2 (msh homeobox 2)
- Suv39h2 (SUV39H2 histone lysine methyltransferase)
- Foxc2 (forkhead box C2)
- Actn4 (actinin alpha 4)
- Sox13 (SRY-box transcription factor 13)
- Myod1 (myogenic differentiation 1)
- Crem (cAMP responsive element modulator)
- Pax9 (paired box 9)
- Junb (JunB proto-oncogene, AP-1 transcription factor subunit)
- Ybx3 (Y box binding protein 3)
- Fosl1 (FOS like 1, AP-1 transcription factor subunit)
- Creb3 (cAMP responsive element binding protein 3)
- Bcor (BCL6 co-repressor)
- Nr1d1 (nuclear receptor subfamily 1, group D, member 1)
- Zbtb5 (zinc finger and BTB domain containing 5)
- Msx1 (msh homeobox 1)
- Pou3f4 (POU class 3 homeobox 4)
- Bcl6b (BCL6B, transcription repressor)
- Tp53 (tumor protein p53)
- Zfp13 (zinc finger protein 13)
- Klf12 (KLF transcription factor 12)
- Elf5 (E74 like ETS transcription factor 5)
- Smarca4 (SWI/SNF related BAF chromatin remodeling complex subunit ATPase 4)
- Prrx2 (paired related homeobox 2)
- Myog (myogenin)
- Thap11 (THAP domain containing 11)
- Phox2b (paired-like homeobox 2b)
- Sohlh2 (spermatogenesis and oogenesis specific basic helix-loop-helix 2)
- Suv39h1 (SUV39H1 histone lysine methyltransferase)
- Rxrg (retinoid X receptor gamma)
- Nr1h4 (nuclear receptor subfamily 1, group H, member 4)
- Neurod2 (neuronal differentiation 2)
- Irf2 (interferon regulatory factor 2)
- Plagl1 (PLAG1 like zinc finger 1)
- Snai2 (snail family transcriptional repressor 2)
- Rxra (retinoid X receptor alpha)
- Nfkb1 (nuclear factor kappa B subunit 1)
- Snai3 (snail family transcriptional repressor 3)
- Rfx5 (regulatory factor X5)
- Etv5 (ETS variant transcription factor 5)
- Bhlha15 (basic helix-loop-helix family, member a15)
- Hsf2 (heat shock transcription factor 2)
- Stat4 (signal transducer and activator of transcription 4)
- Ar (androgen receptor)
- Tp63 (tumor protein p63)
- Stat1 (signal transducer and activator of transcription 1)
- Tbx5 (T-box transcription factor 5)
- Esrrg (estrogen-related receptor gamma)
- Satb1 (SATB homeobox 1)
- Klf15 (KLF transcription factor 15)
- Crebbp (CREB binding lysine acetyltransferase)
- Creb3l3 (cAMP responsive element binding protein 3-like 3)
- Rela (RELA proto-oncogene, NF-kB subunit)
- Dlx1 (distal-less homeobox 1)
- Prdm2 (PR/SET domain 2)
- Rfx2 (regulatory factor X2)
- Dlx2 (distal-less homeobox 2)
- Zfp719 (zinc finger protein 719)
- Rxrb (retinoid X receptor beta)
- Nanog (Nanog homeobox)
- Lef1 (lymphoid enhancer binding factor 1)
- Mtf2 (metal response element binding transcription factor 2)
- Fosl2 (FOS like 2, AP-1 transcription factor subunit)
- Ehmt2 (euchromatic histone lysine methyltransferase 2)
- Foxf2 (forkhead box F2)
- Trps1 (transcriptional repressor GATA binding 1)
- Nfil3 (nuclear factor, interleukin 3 regulated)
- Runx1 (RUNX family transcription factor 1)
- Pbx2 (PBX homeobox 2)
- Hes7 (hes family bHLH transcription factor 7)
- Mecom (MDS1 and EVI1 complex locus)
- Mnt (MAX network transcriptional repressor)
- Eno1 (enolase 1)
- Gata3 (GATA binding protein 3)
- Nr2c2 (nuclear receptor subfamily 2, group C, member 2)
- Sall2 (spalt-like transcription factor 2)
- Zbtb4 (zinc finger and BTB domain containing 4)
- Tcf4 (transcription factor 4)
- Cux2 (cut-like homeobox 2)
- Mga (MAX dimerization protein MGA)

Genes annotated directly: enables, IBA; ISO (15):
- Alx1 (ALX homeobox 1)
- Atf5 (activating transcription factor 5)
- Cdc5l (cell division cycle 5-like)
- Cux1 (cut-like homeobox 1)
- Epas1 (endothelial PAS domain protein 1)
- Esx1 (ESX homeobox 1)
- Foxm1 (forkhead box M1)
- Hif1a (hypoxia inducible factor 1 subunit alpha)
- Lmx1b (LIM homeobox transcription factor 1 beta)
- Nfx1 (nuclear transcription factor, X-box binding 1)
- Osr2 (odd-skipped related transcription factor 2)
- Phox2a (paired-like homeobox 2a)
- Tfap2a (transcription factor AP-2 alpha)
- Tfap2c (transcription factor AP-2 gamma)
- Xbp1 (X-box binding protein 1)

Genes annotated directly: enables, IBA; IEA; ISO (18):
Aebp1 Aire Alx4 Ascl2 Barx2 Dmbx1 Ferd3l Gbx2 Hand2 Hmx1 Hmx3 Hoxd8 Lmx1a Npas4 Prdm14 Stox1 Usf3 Vezf1

Genes annotated directly: enables, IEA; ISO (87):
Adnp, Ascl3, Atf1, Atf3, Bcl6, Casz1, Cebpb, Creb1, Creb3l4, Crebrf, Crx, Dach1, Dbp, Dmrt1, Dmrt2, E2f7, E4f1, Ebf4, Eomes, Ets2, Etv3, Etv6, Foxf1, Foxk1, Gata1,
Gata4, Gli1, Gli3, Glis1, Glis2, Glis3, Hes6, Hesx1, Hhex, Hinfp, Hoxb1, Hoxc10, Hoxd10, Hoxd4, Hoxd9, Ikzf3, Ikzf5, Irf8, Kat2b, Klf3, Macroh2a1, Mef2d, Mlx, Mlxip, Myt1,
Nhlh1, Nhlh2, Nr1i2, Nr1i3, Nr5a1, Onecut3, Otp, Pknox2, Pou4f2, Rara, Rarb, Rarg, Rbpjl, Rfx6, Rreb1, Runx3, Satb2, Scrt1, Smad4, Smad5, Snai1, Sohlh1, Sp3, Sp5, Srebf1,
Stat6, Tbx20, Tbx22, Tfap2d, Tfcp2l1, Vsx2, Zfp512b, Zic1, Zic2, Zic3, Zic4, Zic5

Genes annotated directly: enables, IEA (8):
- Pura (purine rich element binding protein A)
- Purg (purine-rich element binding protein G)
- Ascl4 (achaete-scute family bHLH transcription factor 4)
- Mef2b (myocyte enhancer factor 2B)
- L3mbtl1 (L3MBTL histone methyl-lysine binding protein 1)
- Nkx2-4 (NK2 homeobox 4)
- Gli2 (GLI family zinc finger 2)
- Prdm1 (PR/SET domain 1)

Genes annotated directly: contributes to, ISO (8):
E2f3, Hoxb9, Max, Mxd3, Mxd4, Mxi1, Rab24, Tfdp2

Genes annotated directly: contributes to, IEA; ISO (4):
- E2f6 (E2F transcription factor 6)
- Rfxap (regulatory factor X-associated protein)
- E2f2 (E2F transcription factor 2)
- Rfxank (regulatory factor X-associated ankyrin-containing protein)

Complexes and other annotated entities (2):
- bZIP transcription factor complex, Cebpb-Ddit3: enables, IPI PMID:8657121
- bZIP transcription factor complex, Cebpa-Ddit3: enables, IPI PMID:8657121

GO term: RNA polymerase II transcription regulatory region sequence-specific DNA binding
Binding to a specific sequence of DNA that is part of a regulatory region that controls the transcription of a gene or cistron by RNA polymerase II.
Identifier: GO:0000977
Parent terms: is a transcription cis-regulatory region binding
Child terms with annotated genes: RNA polymerase II cis-regulatory region sequence-specific DNA binding (902); RNA polymerase II core promoter sequence-specific DNA binding (27); RNA polymerase II intronic transcription regulatory region sequence-specific DNA binding (10)
